Organism: Homo sapiens
Source: DisGeNET, all sources
Class: Neoplastic Process

Score 0.3 or more (1):
SOD2

Score 0.1 to 0.3 (12):
- TP53 (tumor protein p53)
- AKT1 (AKT serine/threonine kinase 1)
- BRAF (B-Raf proto-oncogene, serine/threonine kinase)
- EGFR (epidermal growth factor receptor)
- PIK3CA (phosphatidylinositol-4,5-bisphosphate 3-kinase catalytic subunit alpha)
- PIK3CB (phosphatidylinositol-4,5-bisphosphate 3-kinase catalytic subunit beta)
- PIK3CD (phosphatidylinositol-4,5-bisphosphate 3-kinase catalytic subunit delta)
- PIK3CG (phosphatidylinositol-4,5-bisphosphate 3-kinase catalytic subunit gamma)
- RET (ret proto-oncogene)
- SLC5A5 (solute carrier family 5 member 5)
- TERT (telomerase reverse transcriptase)
- CD274 (CD274 molecule)

Score below 0.1, mostly text-mined (379):
PPARG, ALK, PTCH1, TG, LOC110806263, F9, TAS2R38, PAX8, CCDC6, MYC, VEGFA, CDKN2A, CYP19A1, EIF1AX, GOT2, LGALS3, PTEN, TAF1, TNF, CTNNB1, ERBB2, KDR, NOTCH1, ABCB1, MAP2K7,
STAT3, ABCG2, BCL2, EPHB2, EZH2, FOXM1, FOXA1, MMP9, PLK1, MAPK1, S100A4, TGFB1, TSHR, TWIST1, RASAL1, MADD, TNFSF10, F11R, MIR21, ARR3, CCND1, CASP3, CASR, CAV1, CDKN1A,
CSF2, CXADR, ELAVL2, ESRRG, FOXO3, CCN1, IL4, CXCL8, KIT, LCN2, LOX, MCM5, MET, MME, NTRK1, PRKAR1A, RAP1GAP, CCL2, CXCL12, SNAI2, SOX2, SPG7, SST, THY1, NKX2-1,
TPO, TSC2, TTF1, SLC7A5, CCNA1, NR1I3, TRIM13, KATNB1, UBE2C, TBC1D9, LAT, SGSM3, FBLIM1, GOPC, DNER, SPC24, MALAT1, MIR126, MIR30A, MIR30D, MIR17HG, CXADRP1, TSTD1, H3P10, ACACA,
AGER, AKT2, ALDH1A1, AMFR, ANG, ANXA1, XIAP, APOE, FAS, ATF3, ATM, ATRX, BCKDHB, BSG, BUB1, BUB1B, TSPO, CAD, CAT, CCK, CCND2, CD1D, CD27, CD44, CD68,
CD70, CDK1, CDH13, CDK2, CDK4, CDKN3, CHRM3, CLC, CNR2, COL1A1, CLDN7, CRABP2, CRYAB, CTLA4, CYP24A1, CYP27B1, DCT, DECR1, DOCK3, DPP4, E2F1, EGF, EIF4E, ELAVL1, FDPS,
FES, FGF2, FGFR1, FGFR4, FOXE1, FN1, FOS, MTOR, FUCA1, GAA, GDF1, GLI1, GLO1, GPI, HBB, HDAC1, HDAC2, HGF, HK2, HMGA1, HRAS, HSPA4, HSPA5, HSPA9, HSPB1,
HSPB2, HTC2, ICAM1, IDH1, IDH2, IFNB1, IFNG, IGF1R, IGFBP7, IL4R, IL10, IL11, ILK, IDO1, CXCL10, INSL3, JAK2, CD82, KCNH2, KRT8, L1CAM, LAMC2, STMN1, LDHA, LIMK1,
TACSTD2, EPCAM, SMAD7, MCM7, MDM4, MMP2, MMP3, MMP7, MMP13, MSH2, MT1A, MT-CO2, MUC1, MMUT, NEUROD1, NFATC1, NFYB, NME1, NRAS, PEBP1, PAEP, PCNA, PDCD1, PDGFRB, PECAM1,
PGD, PKD1, PKM, PLAU, MED1, PPBP, MAPK3, MAP2K1, PTGS2, PTHLH, RAC1, MOK, RAF1, RAP2A, RNH1, SNORA73A, ROS1, S100A8, S100A9, SCD, SNAI1, SRC, SSAV1, SSTR1, SSTR5,
STRN, TCP1, TFAP2A, TIA1, TKT, TRAF6, VDR, VEGFC, VIM, XPO1, CXCR4, MAFK, TFPI2, NCOA4, KMT2D, AXIN1, SOCS1, IL18R1, IQGAP1, HSPB3, SOCS3, SPAG9, AURKB, S1PR2, KLF4,
GDF15, BAG3, PCLAF, BMS1, PJA2, WDR1, EBI3, PSME3, GLYAT, YAP1, KAT5, ATG7, SPAG5, TXNIP, TRAF3IP2, NES, PPP1R13L, HCP5, GADD45G, OGFR, RASSF1, TUSC2, ZHX2, KLRK1, USP22,
RYBP, BRD4, CBX7, PATZ1, BRMS1, TMEM158, FOXD3, UHRF1, TFCP2L1, CDK12, SHC3, TPCN1, KRT20, INO80, CEP55, IMPACT, ATF7IP, TMEM184C, PARD3, CCL28, SLC12A9, MRTFA, RXFP1, DUSP26, MAPKAP1,
FSD1, TCEAL4, ULBP2, TRIM8, ITCH, FSD1L, MRO, ECRG4, HAVCR2, SFXN1, RXFP2, DIS3L2, HT, SIK1, CCDC80, KLB, TIGIT, ASPM, NEAT1, HMGA1P7, IYD, MIRLET7C, MIR10B, MIR144, MIR146A,
MIR148A, MIR155, MIR182, MIR191, MIR195, MIR19A, MIR20A, MIR200A, MIR222, MIR25, MIR27B, MIR34B, MIR99A, MIR375, MIR483, UCA1, MIR544A, MIR584, MIR599, MIR650, KRT8P3, ESRG, APTR, HOTAIRM1, KLRC4-KLRK1,
MIR4516, PTCSC3, SIK1B, MTCO2P12

Disease: Anaplastic thyroid carcinoma
UMLS: C0238461
